Organism: Danio rerio
Source: FishEnrichr library GO Biological Process 2018
Set type: genes annotated to a Gene Ontology biological process

Genes (10):
- ppardb (peroxisome proliferator-activated receptor delta b)
- apoa4a (apolipoprotein A4 a)
- pparg (peroxisome proliferator-activated receptor gamma)
- apoa4b
- pparaa (peroxisome proliferator-activated receptor alpha a)
- pparab (peroxisome proliferator-activated receptor alpha b)
- ppargc1a (peroxisome proliferator-activated receptor gamma, coactivator 1 alpha)
- si:dkey-7f3
- zgc:162608 (zgc:162608)
- pparda (peroxisome proliferator-activated receptor delta a)

Gene set: positive regulation of fatty acid metabolic process (GO:0045923)
